Set: Peripheral Vascular Diseases
Species: Homo sapiens
Database: Enrichr library DisGeNET
Set type: genes associated with a disease
Resource: https://www.disgenet.org

Genes (77):
ABCG5, ABCG8, ABO, ACE, ADAMTS7, ADM, AGT, AGTR1, AGXT, ALB, APOA1, APOB, APOE, CCHCR1, CCND1, CD14, CD40LG, CD47, CFTR, CX3CR1, CXCL8, CYP1A1, CYP1A2, CYP2C19, DAB2IP,
DHX40, ELN, ENPP1, F11R, F12, F2, F3, F5, F7, FGB, FGF2, GPX1, HGF, HIF1A, ICAM1, IL6, JAK2, LDLR, LDLRAP1, LIPC, LMNA, LPA, MMP9, MPL, MPO,
MTHFR, MTTP, NAT2, NFKB1, NOS3, P2RY12, PADI4, PCSK9, PLG, PON1, PPARG, RENBP, SELENBP1, SELENOP, SHBG, SPP1, SPRTN, THBS1, THPO, TLR4, TNF, TNFRSF1B, TRIM63, UGT1A1, VCAM1,
VEGFA, YBX3
